MGE_242, allen brain
Homo sapiens, Human Reference Atlas ASCT+B tables

Located in: cerebral cortex
Organ: allen brain
References: Siletti, Kimberly et al. 2022. "Transcriptomic diversity of cell types across the adult human brain." bioRxiv. https://doi.org/10.1101/2022.10.12.511898; https://doi.org/10.1101/2022.10.12.511898

Gene markers (5):
ADAMTSL1 FBN2 MCUB MME SOX6
